LHX9 (LIM homeobox 9)
Homo sapiens, ChEA3 tissue library, colon

Content: genes co-expressed with the factor in samples of this tissue

Co-expressed genes (300):
RP1-91J24.1, HMGB3P2, OR5AK3P, TRIM49B, RPL17P45, RP11-163O19.16, RP11-812D23.1, ZNF365, DEFB108B, IFIT6P, RP11-119H12.3, RP4-775D17.1, RNF19BPY, RPL7P34, TDRD15, DCAF4L2, PGBD4P2, CYB5AP4, CTC-429C10.7, DEFB107A, IFNW1, RP11-678L1.1, DEFB107B, RP11-368N21.1, CTD-2045M21.1,
PRAMEF6, MTCYBP20, KLF17, MTND5P30, RP11-460B17.1, CTB-31N19.4, RP11-355B11.1, AC009474.1, NENFP2, OR2G3, LINC02914, RP11-386B13.1, RP11-574M7.1, ACCSL, SLC5A4P1, AC007041.2, RBM22P13, RFPL4AP1, OR5AC4P, MTCO2P6, ELMO2P1, DUX4L37, C10orf62, TRPM3, FAR2P1,
NPM1P52, KRT16P4, RP13-362E11.3, OR4D1, C18orf63, MEIG1, HS6ST3, OR5BR1P, SPATA31D4, TMPRSS12, ANKUB1, RD3L, OR8B7P, HYDIN, TMEM225, PTCHD3, HMGB3P3, RP11-766F14.2, RP11-429P3.2, RP11-85L21.5, MLECP1, RP11-521P1.1, SSR1P2, DNAH8, ATP8A2P3,
OR2H4P, OR10A6, RP11-78E6.1, SLC25A51P3, PPP3R2, ZNF585A, RP11-666F17.2, TMEM213, RP11-794P6.2, ANKRD20A8P, TNR, CTD-2165H16.3, RANP5, RP1-69B13.2, TBX22, CXXC4, PLSCR5, PANX3, DEFB127, CEACAMP10, FAUP2, GBP6, EI24P3, AC073387.2, CGA,
MTCO3P20, EIF3EP2, RP11-429G17.2, RP11-1217F2.22, FREM3, RP11-576N17.4, MDGA2, SPTA1, KCNV1, RP11-20I20.1, CD200R1L, TSHB, SV2C, AC010141.8, OR5BH1P, CTBP2P2, GLIPR1L2, AC115283.1, EIF4A1P8, ARL6IP1P1, RPL29P32, FAM197Y2, RP11-571E6.4, ATP5F1AP10, PPIAL4G,
ATF4P1, ATF4P2, OR8B5P, NLRP13, OR7G1, VN1R32P, CLCN3P1, POTEC, ZFP42, RP11-407P18.1, MTCO1P21, RP11-697E23.1, AP002962.1, DMBT1L1, ZP4, OR52H1, HAUS8P1, AC060834.2, CLIC4P2, OR10H3, MTND4P28, RBM17P3, CTD-2210A23.1, ZC3H11D, PRAMEF22,
AP000350.7, RP11-139G7.1, C8orf74, ART2BP, TRIM64B, FAM47E, CNTNAP3P5, PRAMEF11, OR8K2P, CSMD3, RP11-1E11.1, CTB-47B8.4, GRIN2A, DELEC1, BPIFB5P, BEST3, WARS2P1, OR4A6P, PRAMEF29P, XXBAC-BPGBPG24O18.1, IZUMO1, HSFY4P, RP11-474C8.3, SPRR4, MTCO2P21,
RP11-14I2.2, ARL5AP3, MTND4P5, KRTAP5-7, AC004076.7, Z95114.7, CACNB4, SLC7A14, AC074141.3, KRTAP19-1, ZSWIM5P3, RP11-944L7.6, MTCYBP31, AP000435.3, GPATCH11P1, AC006499.6, RPL17P46, MRPL51P2, CTD-2568A17.1, TRAPPC3L, ZNF519P1, B3GALNT1P1, U66059.29, RP11-466J24.1, BLACE,
ZNF705G, BNIP3P26, RP11-111F5.1, OR10K2, AC016907.2, RP11-642E20.3, RP11-204E4.4, UBDP1, OR52R1, HSP90AB7P, ANKRD20A19P, RPS3AP24, HTR1E, C12orf42, RP11-33E15.1, ZYG11A, NXNL2, NPM1P11, RPS4XP5, RAD23BP3, LDHBP3, PDCL2, ZNF736P11Y, CCDC169, ATF1P1,
PRELID3BP4, LL22NC03-88E1.17, MYH8, AC062016.2, ZNHIT3, RP11-325K19.2, TRIM64EP, OR8D1, OR4A40P, RP4-604G5.3, TCTN1, ACNATP, TVP23CP1, MGAT4EP, CTD-3066C23.1, SEC14L3, RP1-288M22.1, SLC9C2, RP5-930J4.5, PSAT1P2, ERVV-1, TEKT2, RP11-155G15.3, GUCA1C, EFCAB6,
FGF13, EDDM3A, GRM1, NOPCHAP1, RPL22P22, RP11-560O20.1, TOPAZ1, RP5-1136G13.1, MYO15A, DDX43P2, TNN, ADAMTS16, RP11-184B22.2, RAET1M, WDR95P, ZYG11AP1, SLC24A2, ANKRD30A, LDHAL6CP, OR10AA1P, DEFB132, RPL21P126, CLEC2A, PRORY, PATE1,
FAM47A, RP5-879K22.1, ESRRG, SPTLC3, PPP5D1P, FBXO15, ACBD7, AC093698.4, OR6K4P, RP11-726G23.12, RP11-613G13.1, CRPPA, OR5E1P, TMPRSS11B, SLC47A2, ERC2, OR1X1P, TECRL, RP11-268I9.1, RP4-562J12.1, OFD1P7Y, RP11-257I8.1, RP11-526D8.7, PARP15, TLR12P
